Phenotype: mandibular cyst
Species: Mus musculus
Database: Mouse Genome Informatics, Mammalian Phenotype annotations of single-gene genotypes
Description: presence of one or more saccular lesions lined with epithelium and contained within pathologically formed cavities in the mandible
Identifier: MP:0030220
Synonyms: cystic mandible; lower jaw cyst; lower jaw cysts; mandibular cysts
Parent terms: is a abnormal mandible morphology; is a jaw cyst

Genes whose perturbation gives this phenotype (2):
- Enam (enamelin): Enam<tm1.1Jcch>/Enam<tm1.1Jcch> PMID:24603688
- Ptch1 (patched 1): Ptch1<tm1Zim>/Ptch1<+> PMID:9585239; Ptch1<tm1Kmmt>/Ptch1<+> PMID:12542834
